# positive regulation of mitotic spindle elongation

Organism: Aspergillus nidulans FGSC A4
Source: Gene Ontology annotations
Aspect: biological process
Evidence codes: IEA electronic annotation

Any process that activates or increases the frequency, rate or extent of mitotic spindle elongation.

Genes annotated directly (2):
- ANIA_08751 (serine/threonine-protein kinase sidB): involved in, IEA
- cdcA (phosphoprotein phosphatase CDC14): involved in, IEA

Identifier: GO:1902846
Synonyms: positive regulation of spindle elongation during mitosis; up regulation of mitotic spindle elongation; up regulation of spindle elongation during mitosis; up-regulation of mitotic spindle elongation; up-regulation of spindle elongation during mitosis; upregulation of mitotic spindle elongation
Parent terms: is a regulation of mitotic spindle elongation; is a positive regulation of mitotic sister chromatid segregation
Regulates: positively regulates mitotic spindle elongation
